Disease: inherited metabolic disorder
Species: Caenorhabditis elegans
Database: Alliance of Genome Resources disease annotations
Description: A disease of metabolism that is characterized by enzyme deficiency or accumulation of enzymes or toxins which interfere with normal function due to inherited enzyme abnormality.
Identifier: DOID:655
Synonyms: Inborn Errors of Metabolism; inborn metabolism disorder; Inborn Metabolism Error; metabolic hereditary disorder; metabolism, inborn errors
Parent terms: is a disease of metabolism; is a genetic disease
Child terms with annotated genes: vitamin metabolic disorder (22); pyrimidine metabolic disorder (5); congenital nonspherocytic hemolytic anemia 4 (1); congenital nonspherocytic hemolytic anemia 5 (2); congenital secretory chloride diarrhea 1 (2); familial hypocalciuric hypercalcemia (2); infantile hypercalcemia 2 (1); infantile hypercalcemia 1 (1); hyposulfatemia with skeletal dysplasia (2); trimethylaminuria (5); warfarin resistance (38); immunoglobulin light chain amyloidosis (2); aromatase excess syndrome (1); dopamine beta-hydroxylase deficiency (4); type 1 diabetes mellitus 2 (3); hyperphosphatemic familial tumoral calcinosis (3); isolated elevated serum creatine phosphokinase levels (2); isolated hyperchlorhidrosis (1); overhydrated hereditary stomatocytosis (2); Gordon Holmes syndrome (2); Greenberg dysplasia (1); enterokinase deficiency (1); porphyria (14); plasma protein metabolism disease (9); bilirubin metabolic disorder (68); carbohydrate metabolic disorder (958); lipid metabolism disorder (495); lysosomal storage disease (371); progeria (17); renal tubular transport disease (86); purine-pyrimidine metabolic disorder (28); mitochondrial metabolism disease (254); metal metabolism disorder (52); N Acetyltransferase Deficiency (1); Familial Amyloidosis (10); Hereditary Hyperbilirubinemia (44); Metabolic Brain Diseases, Inborn (233); Amino Acid Transport Disorders, Inborn (1); peroxisomal disease (45); cerebral amyloid angiopathy (6); amino acid metabolic disorder (230)
Further genes annotated only to more specific terms: 1610
Evidence codes: IEA electronic annotation

Associated genes (111):
- cyp-35B3 (CYtochrome P450 family): implicated via orthology, IEA based on CYP2B6 (Hsa), CYP2C19 (Hsa), CYP2D6 (Hsa)
- cyp-33C2 (CYtochrome P450 family): implicated via orthology, IEA based on CYP2B6 (Hsa), CYP2C19 (Hsa), CYP2D6 (Hsa)
- ace-1 (Acetylcholinesterase 1): implicated via orthology, IEA based on BCHE (Hsa)
- cyp-14A3 (CYtochrome P450 family): implicated via orthology, IEA based on CYP2D6 (Hsa)
- suox-1 (Cytochrome b5 heme-binding domain-containing protein;sulfite oxidase): implicated via orthology, IEA based on SUOX (Hsa)
- F32D8.12 (D-lactate dehydrogenase (cytochrome)): implicated via orthology, IEA based on LDHD (Hsa)
- moc-2 (molybdopterin molybdotransferase): implicated via orthology, IEA based on GPHN (Hsa)
- fmo-1 (Flavin-containing monooxygenase): implicated via orthology, IEA based on FMO3 (Hsa)
- irk-3 (IRK_C domain-containing protein;Inward rectifier potassium channel C-terminal domain-containing protein): implicated via orthology, IEA based on KCNJ16 (Hsa)
- cyp-34A9 (CYtochrome P450 family): implicated via orthology, IEA based on CYP2B6 (Hsa), CYP2C19 (Hsa), CYP2D6 (Hsa)
- cyp-23A1 (CYtochrome P450 family): implicated via orthology, IEA based on CYP2B6 (Hsa), CYP2C19 (Hsa), CYP2D6 (Hsa)
- cyp-34A7 (CYtochrome P450 family): implicated via orthology, IEA based on CYP2B6 (Hsa), CYP2C19 (Hsa), CYP2D6 (Hsa)
- basl-1 (Aromatic-L-amino-acid decarboxylase): implicated via orthology, IEA based on DDC (Hsa)
- cyp-35A1 (CYtochrome P450 family): implicated via orthology, IEA based on CYP2B6 (Hsa), CYP2C19 (Hsa), CYP2D6 (Hsa)
- ace-2 (Carboxylic ester hydrolase): implicated via orthology, IEA based on BCHE (Hsa)
- ldh-1 (L-lactate dehydrogenase): implicated via orthology, IEA based on LDHB (Hsa)
- cyp-33C11 (CYtochrome P450 family): implicated via orthology, IEA based on CYP2B6 (Hsa), CYP2C19 (Hsa), CYP2D6 (Hsa)
- crt-1 (Calreticulin): implicated via orthology, IEA based on CALR (Hsa)
- B0285.6 (putative transporter B0285.6): implicated via orthology, IEA based on SLC13A3 (Hsa)
- hap-1 (Inosine triphosphate pyrophosphatase): implicated via orthology, IEA based on ITPA (Hsa)
- cpi-1 (Cystatin cpi-1): implicated via orthology, IEA based on CST3 (Hsa)
- pho-5 (Putative acid phosphatase 5): implicated via orthology, IEA based on ACP2 (Hsa)
- cah-4 (Alpha-carbonic anhydrase domain-containing protein): implicated via orthology, IEA based on CA5A (Hsa)
- dach-1 (CYtochrome P450 family): implicated via orthology, IEA based on CYP2B6 (Hsa), CYP2C19 (Hsa), CYP2D6 (Hsa)
- ZK697.8 (putative 5-hydroxyisourate hydrolase ZK697.8): implicated via orthology, IEA based on TTR (Hsa)
- cyp-33C6 (CYtochrome P450 family): implicated via orthology, IEA based on CYP2B6 (Hsa), CYP2C19 (Hsa), CYP2D6 (Hsa)
- fmo-2 (Flavin-containing monooxygenase): implicated via orthology, IEA based on FMO3 (Hsa)
- cyp-34A1 (CYtochrome P450 family): implicated via orthology, IEA based on CYP2B6 (Hsa), CYP2C19 (Hsa), CYP2D6 (Hsa)
- cyp-34A10 (CYtochrome P450 family): implicated via orthology, IEA based on CYP2B6 (Hsa), CYP2C19 (Hsa), CYP2D6 (Hsa)
- eppl-1 (Ethanolamine-phosphate phospho-lyase homolog 1): implicated via orthology, IEA based on PHYKPL (Hsa)
- cyp-35D1 (putative cytochrome P450 cyp-35D1): implicated via orthology, IEA based on CYP2B6 (Hsa), CYP2C19 (Hsa), CYP2D6 (Hsa)
- try-3 (Peptidase S1 domain-containing protein): marker via orthology, IEA based on F10 (Hsa)
- oct-1 (Organic cation transporter 1): implicated via orthology, IEA based on SLC22A5 (Hsa)
- skpo-1 (Peroxidase skpo-1): implicated via orthology, IEA based on MPO (Hsa)
- pho-6 (Lysosomal acid phosphatase): implicated via orthology, IEA based on ACP2 (Hsa)
- cyp-33E2 (CYtochrome P450 family): implicated via orthology, IEA based on CYP2B6 (Hsa), CYP2C19 (Hsa), CYP2D6 (Hsa)
- cest-2.1 (Carboxylesterase type B domain-containing protein): implicated via orthology, IEA based on CES1 (Hsa)
- mlt-7 (Peroxidase mlt-7 light chain): implicated via orthology, IEA based on MPO (Hsa)
- T22F7.1 (Major facilitator superfamily (MFS) profile domain-containing protein): implicated via orthology, IEA based on SLC22A5 (Hsa)
- cyp-33C1 (CYtochrome P450 family): implicated via orthology, IEA based on CYP2B6 (Hsa), CYP2C19 (Hsa), CYP2D6 (Hsa)
- fut-4 (Fucosyltransferase): implicated via orthology, IEA based on FUT6 (Hsa)
- cah-5 (Putative carbonic anhydrase 5): implicated via orthology, IEA based on CA5A (Hsa)
- slc-28.1 (Concentrative nucleoside transporter C-terminal domain-containing protein;Sodium/nucleoside cotransporter): implicated via orthology, IEA based on SLC28A1 (Hsa)
- cyp-33B1 (CYtochrome P450 family): implicated via orthology, IEA based on CYP2B6 (Hsa), CYP2C19 (Hsa), CYP2D6 (Hsa)
- gsnl-1 (Gelsolin-like protein 1): implicated via orthology, IEA based on GSN (Hsa)
- fmo-3 (Flavin-containing monooxygenase): implicated via orthology, IEA based on FMO3 (Hsa)
- pho-7 (Lysosomal acid phosphatase): implicated via orthology, IEA based on ACP2 (Hsa)
- cyp-14A5 (CYtochrome P450 family): implicated via orthology, IEA based on CYP2D6 (Hsa)
- nac-2 (Sodium-dependent high-affinity dicarboxylate transporter 2): implicated via orthology, IEA based on SLC13A3 (Hsa)
- cyp-33E1 (CYtochrome P450 family): implicated via orthology, IEA based on CYP2B6 (Hsa), CYP2C19 (Hsa), CYP2D6 (Hsa)
- nuo-5 (NADH-ubiquinone oxidoreductase 75 kDa subunit, mitochondrial): implicated via orthology, IEA based on NDUFS1 (Hsa)
- R09H10.3 (putative 5-hydroxyisourate hydrolase R09H10.3): implicated via orthology, IEA based on TTR (Hsa)
- cyp-33C4 (CYtochrome P450 family): implicated via orthology, IEA based on CYP2B6 (Hsa), CYP2C19 (Hsa), CYP2D6 (Hsa)
- mct-5 (Major facilitator superfamily (MFS) profile domain-containing protein): implicated via orthology, IEA based on SLC16A1 (Hsa)
- cyp-33C5 (CYtochrome P450 family): implicated via orthology, IEA based on CYP2B6 (Hsa), CYP2C19 (Hsa), CYP2D6 (Hsa)
- cyp-33C8 (CYtochrome P450 family): implicated via orthology, IEA based on CYP2B6 (Hsa), CYP2C19 (Hsa), CYP2D6 (Hsa)
- cyp-33D1 (CYtochrome P450 family): implicated via orthology, IEA based on CYP2B6 (Hsa), CYP2C19 (Hsa), CYP2D6 (Hsa)
- Y9C9A.16 (Sulfide:quinone oxidoreductase, mitochondrial): implicated via orthology, IEA based on SQOR (Hsa)
- cyp-35B2 (CYtochrome P450 family): implicated via orthology, IEA based on CYP2B6 (Hsa), CYP2C19 (Hsa), CYP2D6 (Hsa)
- pho-9 (intestinal acid PHOsphatase): implicated via orthology, IEA based on ACP2 (Hsa)
- cah-6 (Carbonic anhydrase): implicated via orthology, IEA based on CA5A (Hsa)
- cpi-2 (Cystatin cpi-2): implicated via orthology, IEA based on CST3 (Hsa)
- cyp-33C9 (CYtochrome P450 family): implicated via orthology, IEA based on CYP2B6 (Hsa), CYP2C19 (Hsa), CYP2D6 (Hsa)
- lin-46 (MoeA N-terminal and linker domain-containing protein): implicated via orthology, IEA based on GPHN (Hsa)
- F54C8.1 (putative 3-hydroxyacyl-CoA dehydrogenase F54C8.1): implicated via orthology, IEA based on HADH (Hsa)
- hpo-12 (Mitochondrial thiamine pyrophosphate carrier): implicated via orthology, IEA based on SLC25A19 (Hsa)
- cyp-35B1 (CYtochrome P450 family): implicated via orthology, IEA based on CYP2B6 (Hsa), CYP2C19 (Hsa), CYP2D6 (Hsa)
- lig-1 (DNA ligase 1): implicated via orthology, IEA based on LIG1 (Hsa)
- fut-1 (Alpha-(1,3)-fucosyltransferase fut-1): implicated via orthology, IEA based on FUT6 (Hsa)
- bas-1 (Aromatic-L-amino-acid decarboxylase): implicated via orthology, IEA based on DDC (Hsa)
- cyp-14A2 (CYtochrome P450 family): implicated via orthology, IEA based on CYP2D6 (Hsa)
- nduf-2.2 (Complex I-49kD): implicated via orthology, IEA based on NDUFS2 (Hsa)
- mmab-1 (Corrinoid adenosyltransferase MMAB): implicated via orthology, IEA based on MMAB (Hsa)
- K08B4.7 (Cystatin): implicated via orthology, IEA based on CST3 (Hsa)
- fmo-4 (Flavin-containing monooxygenase): implicated via orthology, IEA based on FMO3 (Hsa)
- tbx-8 (T-box transcription factor tbx-8): implicated via orthology, IEA based on TBX19 (Hsa)
- mlcd-1 (Malonyl-CoA decarboxylase, mitochondrial): implicated via orthology, IEA based on MLYCD (Hsa)
- cyp-35A5 (CYtochrome P450 family): implicated via orthology, IEA based on CYP2B6 (Hsa), CYP2C19 (Hsa), CYP2D6 (Hsa)
- tdc-1 (Tyrosine decarboxylase): implicated via orthology, IEA based on DDC (Hsa)
- cyp-33C3 (CYtochrome P450 family): implicated via orthology, IEA based on CYP2B6 (Hsa), CYP2C19 (Hsa), CYP2D6 (Hsa)
- cyp-35A4 (CYtochrome P450 family): implicated via orthology, IEA based on CYP2B6 (Hsa), CYP2C19 (Hsa), CYP2D6 (Hsa)
- cyp-34A5 (CYtochrome P450 family): implicated via orthology, IEA based on CYP2B6 (Hsa), CYP2C19 (Hsa), CYP2D6 (Hsa)
- cyp-36A1 (putative cytochrome P450 CYP36A1): implicated via orthology, IEA based on CYP2B6 (Hsa), CYP2C19 (Hsa), CYP2D6 (Hsa)
- cht-1 (putative endochitinase): implicated via orthology, IEA based on CHIT1 (Hsa)
- slc-28.2 (Sodium/nucleoside cotransporter): implicated via orthology, IEA based on SLC28A1 (Hsa)
- cyp-33A1 (CYtochrome P450 family): implicated via orthology, IEA based on CYP2B6 (Hsa), CYP2C19 (Hsa), CYP2D6 (Hsa)
- gas-1 (putative NADH dehydrogenase): implicated via orthology, IEA based on NDUFS2 (Hsa)
- cyp-35C1 (CYtochrome P450 family): implicated via orthology, IEA based on CYP2B6 (Hsa), CYP2C19 (Hsa), CYP2D6 (Hsa)
- nac-3 (Sodium-dependent high-affinity dicarboxylate transporter 3): implicated via orthology, IEA based on SLC13A3 (Hsa)
- fut-5 (Alpha-(1,3)-fucosyltransferase fut-5): implicated via orthology, IEA based on FUT6 (Hsa)
- cyp-35A2 (CYtochrome P450 family): implicated via orthology, IEA based on CYP2B6 (Hsa), CYP2C19 (Hsa), CYP2D6 (Hsa)
- fmo-5 (Flavin-containing monooxygenase): implicated via orthology, IEA based on FMO3 (Hsa)
- moc-1 (MoaB/Mog domain-containing protein): implicated via orthology, IEA based on GPHN (Hsa)
- sqrd-1 (FAD/NAD(P)-binding domain-containing protein;Pyr_redox_2 domain-containing protein;Sulfide:quinone oxidoreductase, mitochondrial): implicated via orthology, IEA based on SQOR (Hsa)
- cyp-35A3 (CYtochrome P450 family): implicated via orthology, IEA based on CYP2B6 (Hsa), CYP2C19 (Hsa), CYP2D6 (Hsa)
- Y17G7B.3 (hydroxyacylglutathione hydrolase): implicated via orthology, IEA based on HAGH (Hsa)
- T02H6.11 (Cytochrome b-c1 complex subunit 7): implicated via orthology, IEA based on UQCRB (Hsa)
- cyp-33D3 (CYtochrome P450 family): implicated via orthology, IEA based on CYP2B6 (Hsa), CYP2C19 (Hsa), CYP2D6 (Hsa)
- oct-2 (Major facilitator superfamily (MFS) profile domain-containing protein): implicated via orthology, IEA based on SLC22A5 (Hsa)
- shpk-1 (Carbohydrate kinase FGGY N-terminal domain-containing protein): implicated via orthology, IEA based on SHPK (Hsa)
- mct-4 (MFS domain-containing protein;Major facilitator superfamily (MFS) profile domain-containing protein): implicated via orthology, IEA based on SLC16A1 (Hsa)
- mct-6 (Major facilitator superfamily (MFS) profile domain-containing protein): implicated via orthology, IEA based on SLC16A1 (Hsa)
- skpo-2 (peroxidase): implicated via orthology, IEA based on MPO (Hsa)
- cyp-33C7 (CYtochrome P450 family): implicated via orthology, IEA based on CYP2B6 (Hsa), CYP2C19 (Hsa), CYP2D6 (Hsa)
- cyp-33C12 (CYtochrome P450 family): implicated via orthology, IEA based on CYP2B6 (Hsa), CYP2C19 (Hsa)
- tpk-1 (thiamine pyrophosphokinase 1): implicated via orthology, IEA based on TPK1 (Hsa)
- cyp-34A6 (CYtochrome P450 family): implicated via orthology, IEA based on CYP2B6 (Hsa), CYP2C19 (Hsa), CYP2D6 (Hsa)
- cyp-34A8 (CYtochrome P450 family): implicated via orthology, IEA based on CYP2B6 (Hsa), CYP2C19 (Hsa), CYP2D6 (Hsa)
- B0272.3 (putative 3-hydroxyacyl-CoA dehydrogenase B0272.3): implicated via orthology, IEA based on HADH (Hsa)
- cyp-34A2 (CYtochrome P450 family): implicated via orthology, IEA based on CYP2B6 (Hsa), CYP2C19 (Hsa), CYP2D6 (Hsa)
- pho-8 (intestinal acid PHOsphatase): implicated via orthology, IEA based on ACP2 (Hsa)
